# lysosomal membrane (GO:0005765) (part 1 of 2)

Organism: Homo sapiens
Source: miEAA, GO Annotations indirect mature

microRNAs (1912):
hsa-let-7a-2-3p, hsa-let-7a-3p, hsa-let-7a-5p, hsa-let-7b-3p, hsa-let-7b-5p, hsa-let-7c-3p, hsa-let-7c-5p, hsa-let-7d-5p, hsa-let-7e-5p, hsa-let-7f-1-3p, hsa-let-7f-2-3p, hsa-let-7f-5p, hsa-let-7g-3p, hsa-let-7g-5p, hsa-let-7i-5p, hsa-miR-1-3p, hsa-miR-100-3p, hsa-miR-100-5p, hsa-miR-101-3p, hsa-miR-101-5p, hsa-miR-103a-3p, hsa-miR-105-5p, hsa-miR-106a-3p, hsa-miR-106a-5p, hsa-miR-106b-5p,
hsa-miR-107, hsa-miR-10a-3p, hsa-miR-10a-5p, hsa-miR-10b-3p, hsa-miR-10b-5p, hsa-miR-1180-3p, hsa-miR-1180-5p, hsa-miR-1182, hsa-miR-1183, hsa-miR-1184, hsa-miR-1185-1-3p, hsa-miR-1185-2-3p, hsa-miR-1185-5p, hsa-miR-1193, hsa-miR-1197, hsa-miR-1199-5p, hsa-miR-1200, hsa-miR-1202, hsa-miR-1203, hsa-miR-1204, hsa-miR-1205, hsa-miR-1206, hsa-miR-1207-3p, hsa-miR-1207-5p, hsa-miR-1208,
hsa-miR-122-3p, hsa-miR-122-5p, hsa-miR-1224-3p, hsa-miR-1224-5p, hsa-miR-1225-3p, hsa-miR-1226-3p, hsa-miR-1227-3p, hsa-miR-1228-3p, hsa-miR-1228-5p, hsa-miR-1229-3p, hsa-miR-122b-3p, hsa-miR-122b-5p, hsa-miR-1231, hsa-miR-1233-3p, hsa-miR-1233-5p, hsa-miR-1234-3p, hsa-miR-1236-3p, hsa-miR-1236-5p, hsa-miR-1237-3p, hsa-miR-1237-5p, hsa-miR-1238-3p, hsa-miR-124-3p, hsa-miR-124-5p, hsa-miR-1243, hsa-miR-1245a,
hsa-miR-1245b-3p, hsa-miR-1245b-5p, hsa-miR-1247-3p, hsa-miR-1247-5p, hsa-miR-1248, hsa-miR-1249-5p, hsa-miR-1250-3p, hsa-miR-1251-3p, hsa-miR-1252-3p, hsa-miR-1252-5p, hsa-miR-1253, hsa-miR-1255a, hsa-miR-1255b-5p, hsa-miR-1256, hsa-miR-1257, hsa-miR-125a-3p, hsa-miR-125a-5p, hsa-miR-125b-5p, hsa-miR-126-5p, hsa-miR-1260a, hsa-miR-1260b, hsa-miR-1262, hsa-miR-1264, hsa-miR-1265, hsa-miR-1266-5p,
hsa-miR-1267, hsa-miR-1268a, hsa-miR-1268b, hsa-miR-127-5p, hsa-miR-1271-3p, hsa-miR-1271-5p, hsa-miR-1272, hsa-miR-1273h-5p, hsa-miR-1275, hsa-miR-1276, hsa-miR-1277-5p, hsa-miR-1278, hsa-miR-1279, hsa-miR-128-3p, hsa-miR-1281, hsa-miR-1282, hsa-miR-1283, hsa-miR-1284, hsa-miR-1285-3p, hsa-miR-1286, hsa-miR-1287-5p, hsa-miR-1288-3p, hsa-miR-1288-5p, hsa-miR-1289, hsa-miR-129-5p,
hsa-miR-1290, hsa-miR-1292-3p, hsa-miR-1293, hsa-miR-1294, hsa-miR-1295a, hsa-miR-1295b-3p, hsa-miR-1295b-5p, hsa-miR-1296-3p, hsa-miR-1297, hsa-miR-1299, hsa-miR-1301-3p, hsa-miR-1301-5p, hsa-miR-1302, hsa-miR-1303, hsa-miR-1304-3p, hsa-miR-1304-5p, hsa-miR-1305, hsa-miR-1306-5p, hsa-miR-1307-3p, hsa-miR-130a-3p, hsa-miR-130a-5p, hsa-miR-130b-3p, hsa-miR-130b-5p, hsa-miR-132-3p, hsa-miR-1321,
hsa-miR-1323, hsa-miR-133a-3p, hsa-miR-133a-5p, hsa-miR-133b, hsa-miR-134-3p, hsa-miR-1343-3p, hsa-miR-1343-5p, hsa-miR-135a-5p, hsa-miR-135b-3p, hsa-miR-136-5p, hsa-miR-137-3p, hsa-miR-138-1-3p, hsa-miR-138-2-3p, hsa-miR-138-5p, hsa-miR-140-3p, hsa-miR-140-5p, hsa-miR-141-5p, hsa-miR-142-3p, hsa-miR-142-5p, hsa-miR-143-3p, hsa-miR-143-5p, hsa-miR-144-3p, hsa-miR-145-3p, hsa-miR-145-5p, hsa-miR-1468-3p,
hsa-miR-146a-3p, hsa-miR-146a-5p, hsa-miR-146b-3p, hsa-miR-146b-5p, hsa-miR-1470, hsa-miR-147a, hsa-miR-148a-3p, hsa-miR-148a-5p, hsa-miR-148b-3p, hsa-miR-149-3p, hsa-miR-149-5p, hsa-miR-150-5p, hsa-miR-151a-5p, hsa-miR-152-3p, hsa-miR-153-5p, hsa-miR-1537-3p, hsa-miR-154-3p, hsa-miR-154-5p, hsa-miR-155-3p, hsa-miR-155-5p, hsa-miR-1587, hsa-miR-15a-3p, hsa-miR-15a-5p, hsa-miR-15b-5p, hsa-miR-16-1-3p,
hsa-miR-16-2-3p, hsa-miR-16-5p, hsa-miR-17-3p, hsa-miR-17-5p, hsa-miR-181a-5p, hsa-miR-181b-5p, hsa-miR-181c-3p, hsa-miR-181c-5p, hsa-miR-181d-5p, hsa-miR-182-3p, hsa-miR-182-5p, hsa-miR-1827, hsa-miR-183-3p, hsa-miR-183-5p, hsa-miR-184, hsa-miR-185-5p, hsa-miR-186-3p, hsa-miR-186-5p, hsa-miR-187-5p, hsa-miR-188-3p, hsa-miR-18a-3p, hsa-miR-18a-5p, hsa-miR-18b-5p, hsa-miR-1908-5p, hsa-miR-1909-3p,
hsa-miR-190a-3p, hsa-miR-190a-5p, hsa-miR-190b-5p, hsa-miR-191-5p, hsa-miR-1910-3p, hsa-miR-1911-5p, hsa-miR-1912-3p, hsa-miR-1913, hsa-miR-1914-3p, hsa-miR-1914-5p, hsa-miR-1915-3p, hsa-miR-192-3p, hsa-miR-192-5p, hsa-miR-193a-3p, hsa-miR-193a-5p, hsa-miR-193b-3p, hsa-miR-193b-5p, hsa-miR-194-3p, hsa-miR-195-3p, hsa-miR-195-5p, hsa-miR-196a-3p, hsa-miR-196a-5p, hsa-miR-196b-5p, hsa-miR-197-3p, hsa-miR-1972,
hsa-miR-1973, hsa-miR-1976, hsa-miR-198, hsa-miR-199a-3p, hsa-miR-199b-3p, hsa-miR-19a-3p, hsa-miR-19a-5p, hsa-miR-19b-1-5p, hsa-miR-19b-2-5p, hsa-miR-19b-3p, hsa-miR-200a-3p, hsa-miR-200b-3p, hsa-miR-200c-3p, hsa-miR-200c-5p, hsa-miR-202-3p, hsa-miR-202-5p, hsa-miR-203b-3p, hsa-miR-204-3p, hsa-miR-204-5p, hsa-miR-205-3p, hsa-miR-205-5p, hsa-miR-2052, hsa-miR-2053, hsa-miR-206, hsa-miR-208a-3p,
hsa-miR-208a-5p, hsa-miR-208b-3p, hsa-miR-208b-5p, hsa-miR-20a-3p, hsa-miR-20a-5p, hsa-miR-20b-3p, hsa-miR-20b-5p, hsa-miR-21-3p, hsa-miR-21-5p, hsa-miR-210-3p, hsa-miR-210-5p, hsa-miR-211-3p, hsa-miR-211-5p, hsa-miR-2110, hsa-miR-2113, hsa-miR-2114-5p, hsa-miR-2115-3p, hsa-miR-2115-5p, hsa-miR-2116-3p, hsa-miR-2116-5p, hsa-miR-212-3p, hsa-miR-212-5p, hsa-miR-214-3p, hsa-miR-214-5p, hsa-miR-215-3p,
hsa-miR-215-5p, hsa-miR-216a-3p, hsa-miR-216b-3p, hsa-miR-217-5p, hsa-miR-218-1-3p, hsa-miR-218-5p, hsa-miR-219a-1-3p, hsa-miR-219a-2-3p, hsa-miR-219b-3p, hsa-miR-219b-5p, hsa-miR-22-3p, hsa-miR-22-5p, hsa-miR-221-3p, hsa-miR-221-5p, hsa-miR-222-3p, hsa-miR-223-3p, hsa-miR-223-5p, hsa-miR-224-3p, hsa-miR-224-5p, hsa-miR-2276-3p, hsa-miR-2276-5p, hsa-miR-2278, hsa-miR-2355-3p, hsa-miR-2355-5p, hsa-miR-2392,
hsa-miR-23a-3p, hsa-miR-23a-5p, hsa-miR-23b-3p, hsa-miR-23b-5p, hsa-miR-23c, hsa-miR-24-1-5p, hsa-miR-24-2-5p, hsa-miR-24-3p, hsa-miR-2467-3p, hsa-miR-2467-5p, hsa-miR-25-3p, hsa-miR-25-5p, hsa-miR-2681-3p, hsa-miR-2681-5p, hsa-miR-2682-3p, hsa-miR-2682-5p, hsa-miR-26a-1-3p, hsa-miR-26a-2-3p, hsa-miR-26a-5p, hsa-miR-26b-3p, hsa-miR-26b-5p, hsa-miR-27a-3p, hsa-miR-27a-5p, hsa-miR-27b-3p, hsa-miR-27b-5p,
hsa-miR-2861, hsa-miR-296-5p, hsa-miR-297, hsa-miR-298, hsa-miR-299-3p, hsa-miR-299-5p, hsa-miR-29a-3p, hsa-miR-29a-5p, hsa-miR-29b-2-5p, hsa-miR-29b-3p, hsa-miR-29c-3p, hsa-miR-29c-5p, hsa-miR-300, hsa-miR-301a-3p, hsa-miR-301a-5p, hsa-miR-301b-3p, hsa-miR-301b-5p, hsa-miR-302a-3p, hsa-miR-302a-5p, hsa-miR-302b-3p, hsa-miR-302b-5p, hsa-miR-302c-3p, hsa-miR-302c-5p, hsa-miR-302d-3p, hsa-miR-302d-5p,
hsa-miR-302e, hsa-miR-302f, hsa-miR-3064-3p, hsa-miR-3064-5p, hsa-miR-3065-3p, hsa-miR-3074-3p, hsa-miR-3074-5p, hsa-miR-30a-3p, hsa-miR-30a-5p, hsa-miR-30b-3p, hsa-miR-30b-5p, hsa-miR-30c-1-3p, hsa-miR-30c-2-3p, hsa-miR-30c-5p, hsa-miR-30d-3p, hsa-miR-30d-5p, hsa-miR-30e-3p, hsa-miR-30e-5p, hsa-miR-31-3p, hsa-miR-31-5p, hsa-miR-3116, hsa-miR-3117-5p, hsa-miR-3120-3p, hsa-miR-3120-5p, hsa-miR-3121-3p,
hsa-miR-3121-5p, hsa-miR-3122, hsa-miR-3123, hsa-miR-3124-3p, hsa-miR-3124-5p, hsa-miR-3125, hsa-miR-3126-3p, hsa-miR-3126-5p, hsa-miR-3127-3p, hsa-miR-3127-5p, hsa-miR-3129-5p, hsa-miR-3130-3p, hsa-miR-3130-5p, hsa-miR-3133, hsa-miR-3135b, hsa-miR-3137, hsa-miR-3138, hsa-miR-3140-3p, hsa-miR-3140-5p, hsa-miR-3142, hsa-miR-3143, hsa-miR-3144-3p, hsa-miR-3144-5p, hsa-miR-3145-3p, hsa-miR-3147,
hsa-miR-3148, hsa-miR-3149, hsa-miR-3150a-3p, hsa-miR-3150b-3p, hsa-miR-3151-3p, hsa-miR-3152-3p, hsa-miR-3152-5p, hsa-miR-3153, hsa-miR-3154, hsa-miR-3155a, hsa-miR-3155b, hsa-miR-3156-3p, hsa-miR-3156-5p, hsa-miR-3157-3p, hsa-miR-3157-5p, hsa-miR-3158-5p, hsa-miR-3159, hsa-miR-3160-3p, hsa-miR-3161, hsa-miR-3162-5p, hsa-miR-3163, hsa-miR-3164, hsa-miR-3167, hsa-miR-3169, hsa-miR-3170,
hsa-miR-3173-3p, hsa-miR-3173-5p, hsa-miR-3174, hsa-miR-3175, hsa-miR-3176, hsa-miR-3177-3p, hsa-miR-3178, hsa-miR-3179, hsa-miR-3180, hsa-miR-3180-3p, hsa-miR-3182, hsa-miR-3184-3p, hsa-miR-3184-5p, hsa-miR-3185, hsa-miR-3187-3p, hsa-miR-3187-5p, hsa-miR-3188, hsa-miR-3190-3p, hsa-miR-3190-5p, hsa-miR-3191-3p, hsa-miR-3191-5p, hsa-miR-3192-5p, hsa-miR-3194-5p, hsa-miR-3196, hsa-miR-3197,
hsa-miR-3198, hsa-miR-3199, hsa-miR-32-3p, hsa-miR-32-5p, hsa-miR-3200-5p, hsa-miR-3201, hsa-miR-3202, hsa-miR-320a-3p, hsa-miR-320b, hsa-miR-320c, hsa-miR-320d, hsa-miR-320e, hsa-miR-323a-3p, hsa-miR-323a-5p, hsa-miR-323b-3p, hsa-miR-324-3p, hsa-miR-324-5p, hsa-miR-326, hsa-miR-328-5p, hsa-miR-329-3p, hsa-miR-330-3p, hsa-miR-330-5p, hsa-miR-331-3p, hsa-miR-335-3p, hsa-miR-335-5p,
hsa-miR-337-3p, hsa-miR-338-5p, hsa-miR-339-5p, hsa-miR-33a-3p, hsa-miR-33a-5p, hsa-miR-33b-5p, hsa-miR-340-5p, hsa-miR-342-3p, hsa-miR-342-5p, hsa-miR-345-3p, hsa-miR-345-5p, hsa-miR-34a-5p, hsa-miR-34b-3p, hsa-miR-34b-5p, hsa-miR-34c-3p, hsa-miR-34c-5p, hsa-miR-3529-3p, hsa-miR-3529-5p, hsa-miR-3605-5p, hsa-miR-3606-3p, hsa-miR-3606-5p, hsa-miR-3609, hsa-miR-361-3p, hsa-miR-361-5p, hsa-miR-3610,
hsa-miR-3611, hsa-miR-3612, hsa-miR-3613-3p, hsa-miR-3614-3p, hsa-miR-3614-5p, hsa-miR-3615, hsa-miR-3616-5p, hsa-miR-3617-3p, hsa-miR-3617-5p, hsa-miR-3618, hsa-miR-3619-5p, hsa-miR-362-3p, hsa-miR-362-5p, hsa-miR-3620-5p, hsa-miR-3622a-3p, hsa-miR-3622a-5p, hsa-miR-3622b-3p, hsa-miR-3622b-5p, hsa-miR-363-3p, hsa-miR-363-5p, hsa-miR-3646, hsa-miR-3649, hsa-miR-3650, hsa-miR-3652, hsa-miR-3654,
hsa-miR-3655, hsa-miR-3657, hsa-miR-3658, hsa-miR-3659, hsa-miR-365a-3p, hsa-miR-365a-5p, hsa-miR-365b-3p, hsa-miR-365b-5p, hsa-miR-3661, hsa-miR-3662, hsa-miR-3663-5p, hsa-miR-3664-3p, hsa-miR-3664-5p, hsa-miR-3665, hsa-miR-3666, hsa-miR-3667-3p, hsa-miR-3667-5p, hsa-miR-3668, hsa-miR-367-3p, hsa-miR-367-5p, hsa-miR-3671, hsa-miR-3672, hsa-miR-3674, hsa-miR-3675-3p, hsa-miR-3675-5p,
hsa-miR-3677-3p, hsa-miR-3678-3p, hsa-miR-3679-3p, hsa-miR-3679-5p, hsa-miR-3680-3p, hsa-miR-3680-5p, hsa-miR-3681-3p, hsa-miR-3685, hsa-miR-3688-3p, hsa-miR-3688-5p, hsa-miR-3689a-3p, hsa-miR-3689a-5p, hsa-miR-3689b-3p, hsa-miR-3689b-5p, hsa-miR-3689c, hsa-miR-3689d, hsa-miR-3689e, hsa-miR-3689f, hsa-miR-369-3p, hsa-miR-369-5p, hsa-miR-3691-3p, hsa-miR-3691-5p, hsa-miR-3692-3p, hsa-miR-370-3p, hsa-miR-370-5p,
hsa-miR-3714, hsa-miR-371a-5p, hsa-miR-371b-5p, hsa-miR-372-3p, hsa-miR-372-5p, hsa-miR-373-3p, hsa-miR-373-5p, hsa-miR-374a-3p, hsa-miR-374a-5p, hsa-miR-374b-3p, hsa-miR-374b-5p, hsa-miR-374c-5p, hsa-miR-375-3p, hsa-miR-376a-5p, hsa-miR-376b-5p, hsa-miR-376c-3p, hsa-miR-376c-5p, hsa-miR-377-3p, hsa-miR-377-5p, hsa-miR-378a-3p, hsa-miR-378a-5p, hsa-miR-378b, hsa-miR-378c, hsa-miR-378d, hsa-miR-378e,
hsa-miR-378f, hsa-miR-378g, hsa-miR-378h, hsa-miR-378i, hsa-miR-378j, hsa-miR-379-3p, hsa-miR-379-5p, hsa-miR-381-3p, hsa-miR-381-5p, hsa-miR-382-3p, hsa-miR-382-5p, hsa-miR-383-3p, hsa-miR-383-5p, hsa-miR-384, hsa-miR-3907, hsa-miR-3910, hsa-miR-3911, hsa-miR-3912-5p, hsa-miR-3913-3p, hsa-miR-3913-5p, hsa-miR-3914, hsa-miR-3915, hsa-miR-3916, hsa-miR-3918, hsa-miR-3919,
hsa-miR-3920, hsa-miR-3921, hsa-miR-3922-3p, hsa-miR-3922-5p, hsa-miR-3924, hsa-miR-3926, hsa-miR-3927-3p, hsa-miR-3927-5p, hsa-miR-3928-3p, hsa-miR-3928-5p, hsa-miR-3929, hsa-miR-3934-5p, hsa-miR-3938, hsa-miR-3939, hsa-miR-3941, hsa-miR-3942-3p, hsa-miR-3942-5p, hsa-miR-3943, hsa-miR-3944-5p, hsa-miR-3945, hsa-miR-3972, hsa-miR-3973, hsa-miR-3974, hsa-miR-3975, hsa-miR-3976,
hsa-miR-3977, hsa-miR-3978, hsa-miR-409-3p, hsa-miR-409-5p, hsa-miR-410-3p, hsa-miR-411-3p, hsa-miR-411-5p, hsa-miR-412-3p, hsa-miR-421, hsa-miR-422a, hsa-miR-423-3p, hsa-miR-423-5p, hsa-miR-424-5p, hsa-miR-425-5p, hsa-miR-4251, hsa-miR-4252, hsa-miR-4254, hsa-miR-4255, hsa-miR-4256, hsa-miR-4257, hsa-miR-4258, hsa-miR-4259, hsa-miR-4262, hsa-miR-4263, hsa-miR-4264,
hsa-miR-4265, hsa-miR-4266, hsa-miR-4267, hsa-miR-4269, hsa-miR-4270, hsa-miR-4271, hsa-miR-4272, hsa-miR-4273, hsa-miR-4276, hsa-miR-4277, hsa-miR-4278, hsa-miR-4279, hsa-miR-4280, hsa-miR-4282, hsa-miR-4283, hsa-miR-4284, hsa-miR-4286, hsa-miR-4287, hsa-miR-4289, hsa-miR-429, hsa-miR-4291, hsa-miR-4292, hsa-miR-4293, hsa-miR-4294, hsa-miR-4295,
hsa-miR-4296, hsa-miR-4297, hsa-miR-4298, hsa-miR-4300, hsa-miR-4301, hsa-miR-4302, hsa-miR-4303, hsa-miR-4305, hsa-miR-4306, hsa-miR-4307, hsa-miR-4308, hsa-miR-4309, hsa-miR-431-5p, hsa-miR-4310, hsa-miR-4311, hsa-miR-4312, hsa-miR-4313, hsa-miR-4314, hsa-miR-4316, hsa-miR-4317, hsa-miR-4319, hsa-miR-432-5p, hsa-miR-4320, hsa-miR-4322, hsa-miR-4323,
hsa-miR-4324, hsa-miR-4325, hsa-miR-4326, hsa-miR-4328, hsa-miR-4329, hsa-miR-433-3p, hsa-miR-433-5p, hsa-miR-4330, hsa-miR-4418, hsa-miR-4421, hsa-miR-4422, hsa-miR-4423-3p, hsa-miR-4423-5p, hsa-miR-4424, hsa-miR-4425, hsa-miR-4426, hsa-miR-4427, hsa-miR-4428, hsa-miR-4429, hsa-miR-4430, hsa-miR-4431, hsa-miR-4432, hsa-miR-4433a-3p, hsa-miR-4433a-5p, hsa-miR-4433b-3p,
hsa-miR-4433b-5p, hsa-miR-4434, hsa-miR-4435, hsa-miR-4436a, hsa-miR-4436b-3p, hsa-miR-4436b-5p, hsa-miR-4437, hsa-miR-4438, hsa-miR-4441, hsa-miR-4445-3p, hsa-miR-4445-5p, hsa-miR-4446-3p, hsa-miR-4446-5p, hsa-miR-4447, hsa-miR-4451, hsa-miR-4452, hsa-miR-4454, hsa-miR-4455, hsa-miR-4458, hsa-miR-4464, hsa-miR-4465, hsa-miR-4466, hsa-miR-4467, hsa-miR-4468, hsa-miR-4469,
hsa-miR-4470, hsa-miR-4472, hsa-miR-4473, hsa-miR-4474-5p, hsa-miR-4475, hsa-miR-4476, hsa-miR-4477a, hsa-miR-4478, hsa-miR-448, hsa-miR-4480, hsa-miR-4481, hsa-miR-4482-3p, hsa-miR-4482-5p, hsa-miR-4483, hsa-miR-4484, hsa-miR-4485-5p, hsa-miR-4486, hsa-miR-4487, hsa-miR-4488, hsa-miR-4491, hsa-miR-4492, hsa-miR-4493, hsa-miR-4495, hsa-miR-4496, hsa-miR-4498,
hsa-miR-4499, hsa-miR-449a, hsa-miR-449b-3p, hsa-miR-449b-5p, hsa-miR-449c-5p, hsa-miR-4500, hsa-miR-4504, hsa-miR-4505, hsa-miR-4506, hsa-miR-450a-1-3p, hsa-miR-450b-3p, hsa-miR-450b-5p, hsa-miR-4510, hsa-miR-4511, hsa-miR-4514, hsa-miR-4516, hsa-miR-4517, hsa-miR-4518, hsa-miR-4519, hsa-miR-451a, hsa-miR-451b, hsa-miR-4520-3p, hsa-miR-4522, hsa-miR-4523, hsa-miR-4524a-3p,
hsa-miR-4524a-5p, hsa-miR-4524b-3p, hsa-miR-4524b-5p, hsa-miR-4525, hsa-miR-4528, hsa-miR-4529-5p, hsa-miR-4530, hsa-miR-4531, hsa-miR-4533, hsa-miR-4534, hsa-miR-4535, hsa-miR-4536-5p, hsa-miR-4537, hsa-miR-454-3p, hsa-miR-4540, hsa-miR-455-3p, hsa-miR-455-5p, hsa-miR-4632-3p, hsa-miR-4632-5p, hsa-miR-4633-3p, hsa-miR-4634, hsa-miR-4635, hsa-miR-4638-3p, hsa-miR-4638-5p, hsa-miR-4639-3p,
hsa-miR-4640-3p, hsa-miR-4640-5p, hsa-miR-4641, hsa-miR-4643, hsa-miR-4644, hsa-miR-4645-5p, hsa-miR-4646-3p, hsa-miR-4646-5p, hsa-miR-4647, hsa-miR-4648, hsa-miR-4649-3p, hsa-miR-4649-5p, hsa-miR-4650-3p, hsa-miR-4651, hsa-miR-4652-3p, hsa-miR-4652-5p, hsa-miR-4653-3p, hsa-miR-4653-5p, hsa-miR-4654, hsa-miR-4655-5p, hsa-miR-4656, hsa-miR-4657, hsa-miR-4658, hsa-miR-4659a-3p, hsa-miR-4659a-5p,
hsa-miR-4659b-3p, hsa-miR-4659b-5p, hsa-miR-466, hsa-miR-4661-3p, hsa-miR-4662a-3p, hsa-miR-4662a-5p, hsa-miR-4662b, hsa-miR-4663, hsa-miR-4664-5p, hsa-miR-4665-5p, hsa-miR-4666a-3p, hsa-miR-4667-3p, hsa-miR-4667-5p, hsa-miR-4668-3p, hsa-miR-4668-5p, hsa-miR-4669, hsa-miR-4670-3p, hsa-miR-4671-3p, hsa-miR-4672, hsa-miR-4673, hsa-miR-4675, hsa-miR-4677-3p, hsa-miR-4677-5p, hsa-miR-4680-3p, hsa-miR-4680-5p,
hsa-miR-4683, hsa-miR-4684-5p, hsa-miR-4685-3p, hsa-miR-4685-5p, hsa-miR-4686, hsa-miR-4687-3p, hsa-miR-4688, hsa-miR-4689, hsa-miR-4690-5p, hsa-miR-4691-3p, hsa-miR-4691-5p, hsa-miR-4692, hsa-miR-4693-3p, hsa-miR-4694-3p, hsa-miR-4695-3p, hsa-miR-4695-5p, hsa-miR-4696, hsa-miR-4697-3p, hsa-miR-4697-5p, hsa-miR-4698, hsa-miR-4699-5p, hsa-miR-4700-3p, hsa-miR-4700-5p, hsa-miR-4701-3p, hsa-miR-4701-5p,
hsa-miR-4703-5p, hsa-miR-4704-3p, hsa-miR-4704-5p, hsa-miR-4705, hsa-miR-4706, hsa-miR-4707-3p, hsa-miR-4708-3p, hsa-miR-4708-5p, hsa-miR-4709-3p, hsa-miR-4709-5p, hsa-miR-4710, hsa-miR-4712-3p, hsa-miR-4712-5p, hsa-miR-4713-3p, hsa-miR-4713-5p, hsa-miR-4714-3p, hsa-miR-4714-5p, hsa-miR-4715-3p, hsa-miR-4716-3p, hsa-miR-4716-5p, hsa-miR-4717-5p, hsa-miR-4719, hsa-miR-4720-3p, hsa-miR-4721, hsa-miR-4722-3p
